microRNA set: pyroptosis (GO:0070269)
Species: Mus musculus
Database: miEAA, GO Annotations indirect mature

microRNAs (58):
- mmu-miR-3095-5p
- mmu-miR-1187
- mmu-miR-466b-3p
- mmu-miR-297b-3p
- mmu-miR-486a-5p
- mmu-miR-297a-5p
- mmu-miR-148b-3p
- mmu-miR-466a-3p
- mmu-miR-297c-5p
- mmu-miR-486b-5p
- mmu-miR-297b-5p
- mmu-miR-466a-5p
- mmu-miR-1931
- mmu-miR-129-2-3p
- mmu-miR-674-5p
- mmu-miR-3473d
- mmu-miR-1b-5p
- mmu-miR-3097-3p
- mmu-miR-466l-5p
- mmu-miR-1199-5p
- mmu-miR-381-3p
- mmu-miR-466i-5p
- mmu-miR-139-5p
- mmu-miR-466p-3p
- mmu-miR-148a-3p
- mmu-miR-3065-5p
- mmu-miR-5125
- mmu-miR-466c-3p
- mmu-miR-331-3p
- mmu-miR-539-3p
- mmu-miR-5119
- mmu-miR-152-3p
- mmu-miR-466g
- mmu-miR-1198-5p
- mmu-miR-3082-5p
- mmu-miR-1896
- mmu-miR-129-1-3p
- mmu-miR-3471
- mmu-miR-466d-5p
- mmu-miR-328-3p
- mmu-miR-467g
- mmu-miR-1960
- mmu-miR-7a-5p
- mmu-miR-3473c
- mmu-miR-466o-3p
- mmu-miR-34a-5p
- mmu-miR-466p-5p
- mmu-miR-466m-3p
- mmu-miR-434-3p
- mmu-miR-5135
- mmu-miR-1195
- mmu-miR-717
- mmu-miR-511-3p
- mmu-miR-466e-3p
- mmu-miR-466d-3p
- mmu-miR-466k
- mmu-miR-466e-5p
- mmu-miR-3089-5p
